# abnormal regulation of protein folding

Organism: Xenopus laevis
Source: Xenbase phenotype annotations

Abnormal regulation of protein folding.

Genes whose perturbation gives this phenotype (2):
- sfrp5.L (secreted frizzled-related protein 5 L homeolog): morpholino injection PMID:18981481
- sfrp5.S (secreted frizzled-related protein 5 S homeolog): morpholino injection PMID:18981481

Identifier: XPO:0131730
